Organism: Homo sapiens
Source: Enrichr library Orphanet Augmented 2021
Set type: genes associated with a disease
Resource: http://www.orphadata.org/

Genes (102):
- TMX1 (thioredoxin related transmembrane protein 1)
- SRSF1 (serine and arginine rich splicing factor 1)
- DDX21 (DExD-box helicase 21)
- MIER3 (MIER family member 3)
- GOLT1B (golgi transport 1B)
- NUDT21 (nudix hydrolase 21)
- XRCC5 (X-ray repair cross complementing 5)
- SCYL2 (SCY1 like pseudokinase 2)
- TFAM (transcription factor A, mitochondrial)
- ARL5B (ARF like GTPase 5B)
- RBM27 (RNA binding motif protein 27)
- TNPO1 (transportin 1)
- NXT2 (nuclear transport factor 2 like export factor 2)
- KRAS (KRas proto-oncogene, GTPase)
- USP1 (ubiquitin specific peptidase 1)
- DESI2 (desumoylating isopeptidase 2)
- CTDSPL2 (CTD small phosphatase like 2)
- NUS1 (NUS1 dehydrodolichyl diphosphate synthase subunit)
- HSPA14 (heat shock protein family A (Hsp70) member 14)
- SMARCA5 (SNF2 related chromatin remodeling ATPase 5)
- SOCS4 (suppressor of cytokine signaling 4)
- NEDD1 (NEDD1 gamma-tubulin ring complex targeting factor)
- PHF6 (PHD finger protein 6)
- CKAP2 (cytoskeleton associated protein 2)
- PPAT (phosphoribosyl pyrophosphate amidotransferase)
- SIKE1 (suppressor of IKBKE 1)
- TCEA1 (transcription elongation factor A1)
- RNF138 (ring finger protein 138)
- PPP2CA (protein phosphatase 2 catalytic subunit alpha)
- MASTL (microtubule associated serine/threonine kinase like)
- CNOT6 (CCR4-NOT transcription complex subunit 6)
- ZNF92 (zinc finger protein 92)
- LRRC40 (leucine rich repeat containing 40)
- NUP54 (nucleoporin 54)
- ARMC1 (armadillo repeat containing 1)
- RAD21 (RAD21 cohesin complex component)
- SINHCAF (SIN3-HDAC complex associated factor)
- MZT1 (mitotic spindle organizing protein 1)
- HMGB1 (high mobility group box 1)
- POLR1F (RNA polymerase I subunit F)
- PI4K2B (phosphatidylinositol 4-kinase type 2 beta)
- YWHAZ (tyrosine 3-monooxygenase/tryptophan 5-monooxygenase activation protein zeta)
- YEATS4 (YEATS domain containing 4)
- ALG10 (ALG10 alpha-1,2-glucosyltransferase)
- SYNCRIP (synaptotagmin binding cytoplasmic RNA interacting protein)
- IREB2 (iron responsive element binding protein 2)
- DBF4 (DBF4-CDC7 kinase regulatory subunit)
- PPP4R2 (protein phosphatase 4 regulatory subunit 2)
- SUZ12 (SUZ12 polycomb repressive complex 2 subunit)
- CASP3 (caspase 3)
- LYPLA1 (lysophospholipase 1)
- AMMECR1 (AMMECR nuclear protein 1)
- PTBP3 (polypyrimidine tract binding protein 3)
- HSPA13 (heat shock protein family A (Hsp70) member 13)
- SASS6 (SAS-6 centriolar assembly protein)
- ZBTB33 (zinc finger and BTB domain containing 33)
- RSL24D1 (ribosomal L24 domain containing 1)
- COMMD2 (COMM domain containing 2)
- GABPA (GA binding protein transcription factor subunit alpha)
- SGO2 (shugoshin 2)
- MAPK6 (mitogen-activated protein kinase 6)
- SENP1 (SUMO specific peptidase 1)
- TDG (thymine DNA glycosylase)
- MAD2L1 (mitotic arrest deficient 2 like 1)
- EXOC5 (exocyst complex component 5)
- GTF2A1 (general transcription factor IIA subunit 1)
- MOB4 (MOB family member 4, phocein)
- SUV39H2 (SUV39H2 histone lysine methyltransferase)
- NAA50 (N-alpha-acetyltransferase 50, NatE catalytic subunit)
- C4orf46 (chromosome 4 open reading frame 46)
- ZBTB6 (zinc finger and BTB domain containing 6)
- FBXO5 (F-box protein 5)
- BRCA2 (BRCA2 DNA repair associated)
- COPS2 (COP9 signalosome subunit 2)
- CCNC (cyclin C)
- CBX3 (chromobox 3)
- AP1AR (adaptor related protein complex 1 associated regulatory protein)
- BZW1 (basic leucine zipper and W2 domains 1)
- PRPF40A (pre-mRNA processing factor 40A)
- GNAI3 (G protein subunit alpha i3)
- DCPH1 (damage control phosphatase 1)
- PANK3 (pantothenate kinase 3)
- KIF20B (kinesin family member 20B)
- ABCE1 (ATP binding cassette subfamily E member 1)
- G3BP2 (G3BP stress granule assembly factor 2)
- ZWILCH (zwilch kinetochore protein)
- G2E3 (G2/M-phase specific E3 ubiquitin protein ligase)
- PLK4 (polo like kinase 4)
- PDCL (phosducin like)
- AZIN1 (antizyme inhibitor 1)
- THAP12 (THAP domain containing 12)
- NRAS (NRAS proto-oncogene, GTPase)
- C2orf69 (chromosome 2 open reading frame 69)
- ZUP1 (zinc finger containing ubiquitin peptidase 1)
- CSDE1 (cold shock domain containing E1)
- VTA1 (vesicle trafficking 1)
- LYSMD3 (LysM domain containing 3)
- ACTR2 (actin related protein 2)
- SUMO1 (small ubiquitin like modifier 1)
- SPCS3 (signal peptidase complex subunit 3)
- CHUK (component of inhibitor of nuclear factor kappa B kinase complex)
- RNF2 (ring finger protein 2)

Gene set: RAS-associated autoimmune leukoproliferative disease ORPHA:268114
